Gene list: FGFR3 Mutant Receptor Activation R-HSA-2033514
Species: Homo sapiens
Database: Enrichr library Reactome 2022
Set type: genes taking part in a curated pathway
Resource: https://reactome.org/download-data

Genes (12):
- FGF1 (fibroblast growth factor 1)
- FGF4 (fibroblast growth factor 4)
- FGF20 (fibroblast growth factor 20)
- FGF16 (fibroblast growth factor 16)
- FGF18 (fibroblast growth factor 18)
- FGF9 (fibroblast growth factor 9)
- FGF23 (fibroblast growth factor 23)
- FGF8 (fibroblast growth factor 8)
- FGFR3 (fibroblast growth factor receptor 3)
- FGF13 (fibroblast growth factor 13)
- FGF5 (fibroblast growth factor 5)
- FGF17 (fibroblast growth factor 17)
